# GSC2 (goosecoid homeobox 2)

Organism: Homo sapiens
Source: ChEA3 tissue library, adipose
Content: genes co-expressed with the factor in samples of this tissue

Co-expressed genes (300):
RP11-566F5.2, RP4-593A12.1, PGBD4P6, AC004866.3, RP4-663N10.3, RP11-417P24.1, RP11-417D4.1, OR4A3P, GYG1P2, SPRR2C, RP11-380N8.6, COTL1P1, AC006335.6, HSFY5P, RP11-486O13.3, CDY2B, POLR3KP1, RP11-476I15.6, RP11-578F21.13, OR5H4P, CDY14P, CDY23P, OR5W1P, RP13-77O11.8, SSX15P,
AP001342.1, RP5-1136G13.1, TSPY9, RP11-440L16.1, ARF4P3, B3GNTL1P2, AC106901.1, LL22NC03-30E12.11, RP11-331H2.3, HMGN2P26, RBMY2UP, PTMAP6, RP11-513D4.3, CDY7P, MAGEA7P, RP11-554D14.3, USP9YP25, ZNF736P6Y, RP11-983G14.2, RP11-560L11.1, RP11-448N11.1, CTC-360J11.7, RSL24D1P9, IGHD3OR15-3A, IGHD3OR15-3B,
RP4-668E10.2, RP5-998G20.1, MTND4LP26, RP6-166C19.22, LCE3E, RP1-72A23.1, RP11-281H11.2, SQSTM1P1, IGLV10-67, RP11-109E12.4, OR5H5P, AARS1P1, ABC8-43014700C16.1, AC005042.1, AC006335.10, AC006499.9, AC007322.3, AC007322.5, AC007742.3, AC008622.1, AC009121.1, LINC03052, AC010086.5, AC010141.8, AC010154.2,
AC010518.3, AC011380.1, AC012363.1, AC016734.1, AC017019.1, AC018902.1, AC022210.1, AC026449.1, AC055866.1, AC063956.1, AC063956.2, AC069157.1, AC069499.1, AC073130.2, AC087651.1, AC091304.1, AC097463.2, AC098784.1, AC104581.1, AC105009.1, AC126407.1, AC127391.3, AF196972.10, AL049872.1, AL133475.1,
AL135842.1, AL138751.1, AL158839.1, AL162426.1, AL356135.1, AP000350.7, AP001506.1, AP001888.1, BTG4P1, CDY12P, CDY13P, CDY15P, CDY19P, CDY8P, CH17-184J24.2, CH17-184J24.3, CH17-184J24.4, CH17-184J24.5, CH17-220P3.1, CH17-220P3.2, CH17-220P3.3, CH17-223I5.1, CH17-223I5.7, CLUHP2, COX6CP8,
CR759815.1, CR847794.1, CT476828.1, CT476828.10, CT476828.12, CT476828.13, CT476828.14, CT476828.15, CT476828.16, CT476828.17, CT476828.18, CT476828.19, CT476828.2, CT476828.23, CT476828.24, CT476828.25, CT476828.3, CT476828.4, CT476828.6, CT476828.7, CT476828.8, CT476828.9, CT47A10, CT47A2, CT47A3,
CT47A4, CT47A5, CT47A6, CT47A8, CT47A9, CTA-125H2.3, CTD-2031P19.4, CTD-2057D4.2, CTD-2194M22.1, CTD-2230M5.1, CTD-2526A2.6, CTD-3216D2.4, CU104787.1, DASS-23B5.2, DAZ3, DEFB105B, DEFB106B, DEFB113, DEFB117, DNAJC19P3, DNM1P30, DUX4L10, DUX4L11, DUX4L12, DUX4L14,
DUX4L15, DUX4L21, DBET, FABP5P13, FCF1P9, GNG5P1, GS1-309P15.3, GU182338.2, GU182343.7, GU182353.5, GU182354.3, GU182354.5, GU182355.5, GU182358.3, GU182360.3, HLA-N, HSFY6P, HSFY7P, HSFY8P, IGHD1-1, IGHD1-14, IGHD1-20, IGHD1-26, IGHD1-7, IGHD1OR15-1A,
IGHD1OR15-1B, IGHD2-21, IGHD2OR15-2A, IGHD2OR15-2B, IGHD3-16, IGHD3-22, IGHD4-11, IGHD4-17, IGHD4-23, IGHD4-4, IGHD4OR15-4A, IGHD4OR15-4B, IGHD5-12, IGHD5-18, IGHD5-24, IGHD5-5, IGHD5OR15-5A, IGHD5OR15-5B, IGHD6-13, IGHD6-19, IGHD6-25, IGHD6-6, IGHD7-27, IGHV1OR16-2, IGHVII-1-1,
IGHVII-15-1, IGHVII-26-2, IGHVII-46-1, IGHVII-49-1, IGHVII-53-1, IGHVII-62-1, IGHVII-65-1, IGHVII-67-1, IGHVIII-22-2, IGHVIII-25-1, IGHVIII-26-1, IGHVIII-47-1, IGHVIII-5-1, IGHVIII-5-2, IGHVIII-67-2, IGHVIII-82, IGHVIV-44-1, IGKV1-22, IGKV1-35, IGKV2-19, IGKV2-38, IGKV2D-19, IGKV2D-36, IGKV3-34, IGLV3-30,
IGLV3-31, IGLVI-42, IGLVIV-66-1, IGLVVI-22-1, KB-1582A10.2, KRT18P53, KRTAP19-10P, KRTAP19-11P, KRTAP19-9P, KRTAP20-4, KRTAP9-10P, KRTAP9-11P, KSR1P1, LL22NC03-23C6.15, LL22NC03-84E4.8, MED13P1, MICG, MOB1AP2, MRPS18BP1, MTCO1P56, MTCO2P32, MTCO3P46, MTND1P1, MTND2P3, MTND3P3,
MTND6P1, NMTRS-TGA3-1, NUP210P2, OFD1P13Y, OFD1P16Y, OFD1P9Y, OR2AD1P, OR2AS2P, OR2B4P, OR4M2, OR5T1, OR5T2, OR5T3, OR8I4P, PGBD4P5, PRAMEF28P, PRAMEF35P, PRYP2, RAB9AP2, RAB9AP5, RBBP4P6, RBMY2KP, RBMY3AP, REXO1L5P, REXO1L9P
